Organism: Xenopus tropicalis
Source: Gene Ontology annotations
Aspect: biological process
Evidence codes: IBA biological aspect of ancestor

Genes annotated directly (3):
- arhgap28 (Rho GTPase activating protein 28): involved in, IBA
- rhpn1 (rhophilin, Rho GTPase binding protein 1): involved in, IBA
- rhpn2 (rhophilin, Rho GTPase binding protein 2): involved in, IBA

GO term: negative regulation of stress fiber assembly
Any process that stops, prevents, or reduces the frequency, rate or extent of the assembly a stress fiber, a bundle of microfilaments and other proteins found in fibroblasts.
Identifier: GO:0051497
Synonyms: down-regulation of stress fiber formation
Parent terms: is a negative regulation of actin filament bundle assembly; is a regulation of stress fiber assembly
Regulates: negatively regulates stress fiber assembly
